Organism: Mus musculus
Source: Rat Genome Database disease ontology annotations
Evidence codes: IMP mutant phenotype

Genes annotated directly (1):
- Aicda (activation-induced cytidine deaminase): severity, IMP PMID:29321331

Further genes annotated to more specific terms (3):
- H2-Ab1 (histocompatibility 2, class II antigen A, beta 1)
- Bst2 (bone marrow stromal cell antigen 2)
- Cxcl15 (C-X-C motif chemokine ligand 15)

Disease: Alphavirus Infections
Virus diseases caused by members of the ALPHAVIRUS genus of the family TOGAVIRIDAE.
Identifier: DOID:9007339
Synonyms: Alpha Virus Infection; Alphavirus Infection; Alpha Virus Infections; Alphavirus infectious disease
Parent terms: is a Togaviridae Infections
Child terms with annotated genes: chikungunya (3)
